# 18413728-Table2b

Organism: Homo sapiens
Source: Harmonizome dataset GeneSigDB Published Gene Signatures
Set type: PubMedID
Association: gene-PubMedID associations by PubMedID of publication reporting gene signature
Measurement: association by data aggregation

Genes (57):
- PCLAF (PCNA clamp associated factor)
- ZNF367 (zinc finger protein 367)
- KIF11 (kinesin family member 11)
- JKAMP (JNK1/MAPK8 associated membrane protein)
- CDKN2C (cyclin dependent kinase inhibitor 2C)
- AQP3 (aquaporin 3 (Gill blood group))
- PDLIM3 (PDZ and LIM domain 3)
- MESD (mesoderm development LRP chaperone)
- GPC6 (glypican 6)
- KIF2C (kinesin family member 2C)
- DTL (denticleless E3 ubiquitin protein ligase adapter)
- CENPF (centromere protein F)
- MTMR1 (myotubularin related protein 1)
- KIF20A (kinesin family member 20A)
- NCAPH (non-SMC condensin I complex subunit H)
- ENDOD1 (endonuclease domain containing 1)
- CIP2A (cellular inhibitor of PP2A)
- TOR3A (torsin family 3 member A)
- CDCA7L (cell division cycle associated 7 like)
- GPALPP1 (GPALPP motifs containing 1)
- TPX2 (TPX2 microtubule nucleation factor)
- E2F7 (E2F transcription factor 7)
- MTFR2 (mitochondrial fission regulator 2)
- MED30 (mediator complex subunit 30)
- RFC5 (replication factor C subunit 5)
- DDIAS (DNA damage induced apoptosis suppressor)
- PTBP3 (polypyrimidine tract binding protein 3)
- KIF4A (kinesin family member 4A)
- MNS1 (meiosis specific nuclear structural 1)
- ELAVL1 (ELAV like RNA binding protein 1)
- CDCA2 (cell division cycle associated 2)
- POLD3 (DNA polymerase delta 3, accessory subunit)
- HJURP (Holliday junction recognition protein)
- CDCA7 (cell division cycle associated 7)
- CDC6 (cell division cycle 6)
- CENPH (centromere protein H)
- CEP55 (centrosomal protein 55)
- MELK (maternal embryonic leucine zipper kinase)
- MYBL1 (MYB proto-oncogene like 1)
- PSMC3IP (PSMC3 interacting protein)
- CDCA8 (cell division cycle associated 8)
- CENPK (centromere protein K)
- FAM204A (family with sequence similarity 204 member A)
- CDC45 (cell division cycle 45)
- TRIP13 (thyroid hormone receptor interactor 13)
- CPED1 (cadherin like and PC-esterase domain containing 1)
- SACK1D (scaffolding CK1 anchoring protein D)
- MORC4 (MORC family CW-type zinc finger 4)
- GAS2L3 (growth arrest specific 2 like 3)
- SPC25 (SPC25 component of NDC80 kinetochore complex)
- ERI1 (exoribonuclease 1)
- AURKA (aurora kinase A)
- TMSB15A (thymosin beta 15A)
- MCM7 (minichromosome maintenance complex component 7)
- DONSON (DNA replication fork stabilization factor DONSON)
- KIF20B (kinesin family member 20B)
- KNL1 (kinetochore scaffold 1)

Study: PMID:18413728
Link: http://genesigdb.org/genesigdb/signaturedetail.jsp?signatureId=18413728-Table2b
